Disease: carnitine-acylcarnitine translocase deficiency
Species: Homo sapiens
Database: Rat Genome Database disease ontology annotations
Description: A lipid metabolism disorder characterized by impaired long-chain fatty acid ozidation resulting in fasting-induced hypoketotic hypoglycemia, hyperammonemia, elevated creatine kinase and transaminases, dicarboxylic aciduria, very low free carnitine and abnormal acylcarnitine profile with marked elevation of the long-chain acylcarnitines that has material basis in homozygous or compound heterozygous mutation in the SLC25A20 gene on chromosome 3p21.31.
Identifier: DOID:0111585
Synonyms: CACTD; CACT Deficiency; Carnitine-Acylcarnitine Carrier Deficiency; SLC25A20-RELATED CONDITION
Parent terms: is a autosomal recessive disease; is a lipid metabolism disorder
Evidence codes: EXP inferred from experiment; IAGP association of genotype and phenotype

Genes annotated directly (1):
- SLC25A20 (solute carrier family 25 member 20): EXP from CTD; IAGP from ClinVar; IAGP from OMIM; 15 more
